GO term: valine-tRNA ligase activity
Species: Escherichia coli K-12
Database: Gene Ontology annotations
Description: Catalysis of the reaction: L-valine + ATP + tRNA(Val) = L-valyl-tRNA(Val) + AMP + diphosphate + 2 H+.
Identifier: GO:0004832
Synonyms: valyl-tRNA synthetase activity
Parent terms: is a aminoacyl-tRNA ligase activity
Aspect: molecular function
Evidence codes: IBA biological aspect of ancestor; IDA direct assay; IEA electronic annotation; IMP mutant phenotype

Genes annotated directly (1):
- valS (valine--tRNA ligase): enables, IMP PMID:11313495; IDA PMID:4897802; IEA; IBA
